Organism: Candida tropicalis MYA-3404
Source: Gene Ontology annotations
Aspect: molecular function
Evidence codes: IEA electronic annotation

Genes annotated directly: enables, IEA (5):
- NGG1
- CTRG_02815 (deubiquitination module subunit)
- ADA2 (chromatin-binding transcription regulator)
- GCN5
- HAT1

Further genes annotated to more specific terms (5):
- HAT2 (Hat2p)
- ESA1
- RTT109
- NGS1 (Ngs1p)
- SAS2 (Sas2p)

GO term: histone acetyltransferase activity
Catalysis of the reaction: L-lysyl-[histone] + acetyl-CoA = N6-acetyl-L-lysyl-[histone] + CoA + H+.
Identifier: GO:0004402
Synonyms: histone acetylase activity; histone lysine acetyltransferase activity
Parent terms: is a protein-lysine-acetyltransferase activity; is a histone modifying activity
Child terms with annotated genes: histone H3 acetyltransferase activity (3); histone H4 acetyltransferase activity (5)
